Organism: Gallus gallus
Source: Gene Ontology annotations
Aspect: molecular function
Further genes annotated only to more specific terms: 1862
Evidence codes: IEA electronic annotation

Genes annotated directly: enables, IEA (15):
AMY1A, AMY2A, GBE1, ILKAP, PARN, PDP1, PDP2, PPM1A, PPM1B, PPM1D, PPM1E, PPM1F, PPM1G, PPM1K, PPM1L

GO term: cation binding
Binding to a cation, a charged atom or group of atoms with a net positive charge.
Identifier: GO:0043169
Parent terms: is a ion binding
Child terms with annotated genes: AMP binding (8); glycine binding (10); spermidine binding (1); thiamine binding (1); thiamine pyrophosphate binding (7); phosphatidylcholine binding (22); choline binding (1); arginine binding (4); dopamine binding (4); acetylcholine binding (5); metal ion binding (1793); serotonin binding (10); epinephrine binding (5); norepinephrine binding (3); pyridoxal binding (1); L-leucine binding (5); serine binding (3); L-tyrosine binding (2); S-adenosyl-L-methionine binding (13)
